Gene set: T07D4.2
Species: Caenorhabditis elegans
Database: WormEnrichr library PPI Hubs BioGRID 2018
Set type: interaction partners of the named gene

Genes (11):
tsct-1, ZC455.1, dyf-3, col-159, cat-4, Y48G1BL.4, blos-4, dyc-1, rnf-1, npp-3, axl-1
